iModulon: WalR iModulon
Species: Bacillus subtilis 168
Database: iModulonDB, dataset modulome
Regulator: WalR
Category: Cellular Processes
Overlap with the known regulon: precision 39%, recall 29%
Method: independent component analysis of an RNA expression compendium
Expression variance explained: 0.33%

Member genes:
- opuAA (BSU_02980): glycine betaine and arsenobetaine [SW|ABC transporter] (ATP-binding protein) [Amino acid transport and metabolism]
- opuAB (BSU_02990): glycine betaine and arsenobetaine [SW|ABC transporter] (permease) [Inorganic ion transport and metabolism]
- opuAC (BSU_03000): glycine betaine and arsenobetaine [SW|ABC transporter] (binding protein) [Amino acid transport and metabolism]
- ydjM (BSU_06250): unknown [Cell wall/membrane/envelope biogenesis]
- ydjN (BSU_06260): unknown [Intracellular trafficking and secretion]
- lytE (BSU_09420): cell wall hydrolase (major autolysin),endopeptidase-type autolysin
- cotT (BSU_12090): spore coat protein (inner)
- pdaC (BSU_12100): polysaccharide deacetylase C [Carbohydrate transport and metabolism]
- ykrP (BSU_13520): unknown [Carbohydrate transport and metabolism]
- slp (BSU_14620): small peptidoglycan-associated lipoprotein [Energy production and conversion]
- iseA (BSU_18380): inhibitor of autolysins [Function unknown]
- proJ (BSU_18470): glutamate 5-kinase
- yocH (BSU_19210): peptidoglycan hydrolase [Cell wall/membrane/envelope biogenesis]
- opuCD (BSU_33800): glycine betaine/carnitine/choline/arsenobetaine/arsenocholine [SW|ABC transporter]
- opuCC (BSU_33810): glycine betaine/carnitine/choline/arsenobetaine/arsenocholine [SW|ABC transporter] (binding protein)
- opuCB (BSU_33820): glycine betaine/carnitine/choline/arsenobetaine/arsenocholine [SW|ABC transporter]
- opuCA (BSU_33830): glycine betaine/carnitine/choline/arsenobetaine/arsenocholine [SW|ABC transporter] (ATP-binding protein)
- cwlO (BSU_34800): endopeptidase-type autolysin [Cell wall/membrane/envelope biogenesis]
